PLD1
Homo sapiens, Harmonizome dataset Pathway Commons Protein-Protein Interactions

phospholipase D1, phosphatidylcholine-specific. This gene encodes a phosphatidylcholine-specific phospholipase which catalyzes the hydrolysis of phosphatidylcholine in order to yield phosphatidic acid and choline. The enzyme may play a role in signal transduction and subcellular trafficking. Alternative splicing results in multiple transcript variants with both catalytic and regulatory properties. [provided by RefSeq, Sep 2011] (NCBI Entrez Gene Database, 5337)

Link: http://www.ncbi.nlm.nih.gov/gene/5337
Set type: interacting protein
Association: protein-protein associations from low-throughput or high-throughput protein-protein interaction data
Measurement: association by data aggregation

Genes (59):
- CAV1 (caveolin 1)
- ACTA1 (actin alpha 1, skeletal muscle)
- PLCG1 (phospholipase C gamma 1)
- CSNK2A1 (casein kinase 2 alpha 1)
- PKN1 (protein kinase N1)
- PRKCE (protein kinase C epsilon)
- ARF6 (ARF GTPase 6)
- RAC1 (Rac family small GTPase 1)
- BIN1 (bridging integrator 1)
- PKN3 (protein kinase N3)
- SRC (SRC proto-oncogene, non-receptor tyrosine kinase)
- ACTB (actin beta)
- PIP5K1A (phosphatidylinositol-4-phosphate 5-kinase type 1 alpha)
- PLCG2 (phospholipase C gamma 2)
- CFL1 (cofilin 1)
- MAPKAP1 (MAPK associated protein 1)
- AKT1S1 (AKT1 substrate 1)
- MLST8 (MTOR associated protein MLST8)
- EGFR (epidermal growth factor receptor)
- RALB (RAS like proto-oncogene B)
- DEPTOR (DEP domain containing MTOR interacting protein)
- ASAP1 (ArfGAP with SH3 domain, ankyrin repeat and PH domain 1)
- CDC42 (cell division cycle 42)
- AMPH (amphiphysin)
- PRKCZ (protein kinase C zeta)
- PRR5 (proline rich 5)
- PRKCG (protein kinase C gamma)
- RPS6KA3 (ribosomal protein S6 kinase A3)
- PRKCB (protein kinase C beta)
- UBC (ubiquitin C)
- RHOG (ras homolog family member G)
- NRF1 (nuclear respiratory factor 1)
- SOS1 (SOS Ras/Rac guanine nucleotide exchange factor 1)
- PRKCA (protein kinase C alpha)
- RHEB (Ras homolog, mTORC1 binding)
- SCAMP2 (secretory carrier membrane protein 2)
- ACAP1 (ArfGAP with coiled-coil, ankyrin repeat and PH domains 1)
- ARF1 (ARF GTPase 1)
- RHOA (ras homolog family member A)
- PRKD3 (protein kinase D3)
- PRKCI (protein kinase C iota)
- RICTOR (RPTOR independent companion of MTOR complex 2)
- RHOC (ras homolog family member C)
- MTOR (mechanistic target of rapamycin kinase)
- PRKCD (protein kinase C delta)
- PEA15 (proliferation and apoptosis adaptor protein 15)
- PRKCQ (protein kinase C theta)
- RHOB (ras homolog family member B)
- RPTOR (regulatory associated protein of MTOR complex 1)
- PIP5K1C (phosphatidylinositol-4-phosphate 5-kinase type 1 gamma)
- ACTG1 (actin gamma 1)
- RALA (RAS like proto-oncogene A)
- ARIH1 (ariadne RBR E3 ubiquitin protein ligase 1)
- STXBP1 (syntaxin binding protein 1)
- PRKAA2 (protein kinase AMP-activated catalytic subunit alpha 2)
- PRKD2 (protein kinase D2)
- SNCA (synuclein alpha)
- PRKCH (protein kinase C eta)
- PRKD1 (protein kinase D1)
